Proteasome component (PCI) domain
Homo sapiens, Harmonizome dataset InterPro Predicted Protein Domain Annotations

Link: https://www.ebi.ac.uk/interpro/entry/IPR000717
Set type: protein domain
Association: protein-protein domain associations by sequence similarity to domain signatures
Measurement: association by computational motif search

Genes (17):
- COPS2 (COP9 signalosome subunit 2)
- COPS3 (COP9 signalosome subunit 3)
- COPS4 (COP9 signalosome subunit 4)
- COPS7A (COP9 signalosome subunit 7A)
- COPS7B (COP9 signalosome subunit 7B)
- EIF3A (eukaryotic translation initiation factor 3 subunit A)
- EIF3C (eukaryotic translation initiation factor 3 subunit C)
- EIF3CL (eukaryotic translation initiation factor 3 subunit C like)
- EIF3E (eukaryotic translation initiation factor 3 subunit E)
- EIF3M (eukaryotic translation initiation factor 3 subunit M)
- GPS1 (G protein pathway suppressor 1)
- PCID2 (PCI domain containing 2)
- PSMD11 (proteasome 26S subunit, non-ATPase 11)
- PSMD12 (proteasome 26S subunit, non-ATPase 12)
- PSMD13 (proteasome 26S subunit, non-ATPase 13)
- PSMD3 (proteasome 26S subunit, non-ATPase 3)
- PSMD6 (proteasome 26S subunit, non-ATPase 6)
